PMC10245467-mmc3.pdf-250-ZNF888 ZNF888
Homo sapiens, Enrichr library Rummagene transcription factors

Study: PMC10245467
Set type: gene sets mined from supplementary tables of open-access papers
Resource: https://rummagene.com/

Genes (48):
GCKR, UTP25, BZW2, SUCO, GFAP, R3HDM4, PFAS, ZNF136, KLF6, VPS33B, SETD7, RNF39, BSPRY, MMP14, B4GALT6, ITPR2, ECE2, EDC4, ADCY10, SPRR1B, RABAC1, DSC2, UBALD2, KCNJ2, SOAT1,
PWWP3A, HECTD2, CELA2A, PTPN11, PIK3CA, TMTC4, MINDY4B, RSAD1, TBCC, SVBP, ATG4B, SPAG4, ZFP36, MYCBP, ZNF124, ELAPOR1, KAT5, ZNF670, MLLT3, ME1, CELA2B, SLC37A4, NAV2
